Disease: intermediate spinal muscular atrophy
Species: Xenopus laevis
Database: Alliance of Genome Resources disease annotations
Description: A childhood spinal muscular atrophy that is characterized by progressive muscular weakness and respiratory failure, develops in children between the ages of 6 and 12 months and drastically reduces length of life, and has material basis in mutations in the SMN1 or SMN2 genes that are required for the survival of motor neurons.
Identifier: DOID:0050530
Synonyms: SMA2; SMA II; spinal muscular atrophy 2; spinal muscular atrophy, infantile chronic form; spinal muscular atrophy, intermediate type; spinal muscular atrophy, type 2
Parent terms: is a autosomal recessive disease; is a childhood spinal muscular atrophy
Evidence codes: IEA electronic annotation

Associated genes (2):
- smn1.S (survival of motor neuron 1 S homeolog): implicated via orthology, IEA based on SMN1 (Hsa)
- smn1.L (survival of motor neuron 1 L homeolog): implicated via orthology, IEA based on SMN1 (Hsa)
